# Waardenburg syndrome type 2A

Organism: Saccharomyces cerevisiae S288C
Source: Alliance of Genome Resources disease annotations
Evidence codes: IEA electronic annotation

A Waardenburg syndrome characterized by pigmentary abnormalities of the hair, skin, and eyes, congenital sensorineural hearing loss, and absence of lateral displacement of the inner canthus of each eye that has material basis in heterozygous mutation in the MITF gene on chromosome 3p13.

Associated genes (1):
- RTG3 (Rtg3p): implicated via orthology, IEA based on MITF (Hsa), Mitf (Mmu)

Identifier: DOID:0110950
Synonyms: Waardenburg syndrome, type IIA; Waardenburg syndrome without dystopia canthorum; WS2A
Parent terms: is a digenic disease; is a Waardenburg Syndrome Type 2
